Organism: Mus musculus
Source: miEAA, NPInter mature

microRNAs (6):
- mmu-miR-219a-5p
- mmu-miR-28a-5p
- mmu-miR-3064-5p
- mmu-miR-452-3p
- mmu-miR-668-3p
- mmu-miR-708-5p

microRNA set: C87436
